# Diphemanil Methylsulfate

Organism: Homo sapiens
Source: Harmonizome dataset HMDB Metabolites of Enzymes
Set type: metabolite
Association: protein-metabolite associations by manual literature curation
Measurement: association by literature curation

The alkene resulting from the formal Wittig olefination of benzophenone and 1,1-dimethyl-4-bromopiperidinium methylsulfate. A quaternary ammonium anticholinergic, it binds muscarinic acetycholine receptors and thereby decreases secretory excretion of stomach acids, saliva and sweat, It is used topically in the treatment of hyperhidorsis (excessive sweating). (Chemical Entities of Biological Interest Ontology, CHEBI_59782)

Genes (1):
CHRM3

Link: http://www.hmdb.ca/metabolites/HMDB14867
